GO term: phosphatidylcholine floppase activity
Species: Macaca mulatta
Database: Gene Ontology annotations
Description: Catalysis of the movement of phosphatidylcholine from the cytosolic to the exoplasmic leaflet of a membrane, using energy from the hydrolysis of ATP.
Identifier: GO:0090554
Synonyms: phosphatidylcholine floppase activity (cytosolic to exoplasmic leaflet)
Parent terms: is a phosphatidylcholine intramembrane carrier activity; is a floppase activity
Aspect: molecular function
Evidence codes: IBA biological aspect of ancestor; IEA electronic annotation

Genes annotated directly (3):
- ABCA7 (ATP binding cassette subfamily A member 7): enables, IBA; IEA
- ABCB4 (ATP binding cassette subfamily B member 4): enables, IEA; IBA
- ABCA1 (ATP binding cassette subfamily A member 1): enables, IEA; IBA

Genes annotated directly: enables, IEA (4):
- ABCB1 (ATP binding cassette subfamily B member 1)
- ATP8B1 (ATPase phospholipid transporting 8B1)
- ABCG1 (ATP binding cassette subfamily G member 1)
- ATP10A (ATPase phospholipid transporting 10A (putative))
